# negative regulation of osteoblast differentiation (GO:0045668)

Organism: Rattus norvegicus
Source: miEAA, GO Annotations indirect mature

microRNAs (9):
rno-miR-101a-3p, rno-miR-125b-5p, rno-miR-129-5p, rno-miR-203a-3p, rno-miR-21-5p, rno-miR-214-3p, rno-miR-27a-5p, rno-miR-34a-3p, rno-miR-34a-5p
